Organism: Mus musculus
Source: miEAA, NPInter mature

microRNAs (6):
- mmu-miR-6901-5p
- mmu-miR-29c-3p
- mmu-miR-29b-3p
- mmu-miR-384-3p
- mmu-miR-665-3p
- mmu-miR-193a-3p

microRNA set: AC132389.1
